GO term: bone morphogenesis
Species: Bos taurus
Database: Gene Ontology annotations
Description: The process in which bones are generated and organized.
Identifier: GO:0060349
Parent terms: is a animal organ morphogenesis; part of skeletal system morphogenesis; part of bone development
Child terms with annotated genes: endochondral bone morphogenesis (15); craniofacial suture morphogenesis (6)
Aspect: biological process
Evidence codes: IEA electronic annotation; ISS sequence or structural similarity

Genes annotated directly (6):
- ATG9A (autophagy related 9A): involved in, IEA; ISS
- CYP26B1 (cytochrome P450 family 26 subfamily B member 1): involved in, ISS; IEA
- LTF (lactotransferrin): involved in, ISS
- MMP13 (matrix metallopeptidase 13): involved in, IEA; ISS
- OSR2 (odd-skipped related transciption factor 2): involved in, ISS
- TFAP2A (transcription factor AP-2 alpha): involved in, ISS

Genes annotated directly: involved in, IEA (4):
- FGFR3 (fibroblast growth factor receptor 3)
- IFITM5 (interferon induced transmembrane protein 5)
- LRP5 (LDL receptor related protein 5)
- ACTN3 (actinin alpha 3)

Further genes annotated to more specific terms (20):
HOXA11, NPPC, CER1, FOXC1, MEF2C, BMP4, COL13A1, ANXA6, NEUROG1, INPPL1, RARG, PHOSPHO1, ATF2, MEGF8, SOX9, SCX, TWIST1, FREM1, RAB23, TIFAB
